Organism: Danio rerio
Source: Alliance of Genome Resources disease annotations
Evidence codes: IEA electronic annotation

Associated genes (1):
- pex6 (peroxisomal biogenesis factor 6): implicated via orthology, IEA based on PEX6 (Hsa)

Disease: peroxisome biogenesis disorder 4B
A peroxisomal biogenesis disorder that is characterized by the overlapping phenotypes of neonatal adrenoleukodystrophy and infantile Refsum disease and that has material basis in homozygous or compound heterozygous mutation in the PEX6 gene on chromosome 6p21.1, or overexpression of a heterozygous mutation in PEX6 due to allelic expression imbalance resulting from a polymorphism on the mutant allele in the PEX6 3-prime UTR.
Identifier: DOID:0081433
Synonyms: PBD4B; SCABD1; spinocerebellar ataxia with blindness and deafness 1
Parent terms: is a autosomal dominant disease; is a autosomal recessive disease; is a peroxisomal biogenesis disorder
